negative regulation of telomere maintenance via recombination
Mus musculus, Gene Ontology annotations

Any process that stops, prevents, or reduces the frequency, rate or extent of a recombinational process involved in the maintenance of proper telomeric length.

Identifier: GO:0032208
Synonyms: down regulation of telomere maintenance via recombination; down-regulation of telomere maintenance via recombination; downregulation of telomere maintenance via recombination
Parent terms: is a negative regulation of telomere maintenance; is a regulation of telomere maintenance via recombination; is a negative regulation of mitotic recombination; is a negative regulation of DNA recombination at telomere
Regulates: negatively regulates telomere maintenance via recombination
Aspect: biological process
Evidence codes: IBA biological aspect of ancestor; IEA electronic annotation; IMP mutant phenotype; ISO sequence orthology

Genes annotated directly (1):
- Terf2 (telomeric repeat binding factor 2): involved in, IMP PMID:24120135; IBA; IEA; ISO
